# histone H3K4me/H3K4me2/H3K4me3 demethylase activity

Organism: Macaca mulatta
Source: Gene Ontology annotations
Aspect: molecular function
Evidence codes: IBA biological aspect of ancestor; IEA electronic annotation

Catalysis of the removal of a methyl group from a tri, a di or a monomethyl-lysine residue at position 4 of the histone H3 protein. This is a dioxygenase reaction that is dependent on Fe(II) and 2-oxoglutarate.

Genes annotated directly: enables, IEA; IBA (4):
KDM5A, KDM5B, KDM5C, KDM5D

Identifier: GO:0034647
Synonyms: histone demethylase activity (H3-K4-me3 specific); histone demethylase activity (H3-trimethyl-K4 specific); histone H3-tri/di/monomethyl-lysine-4 demethylase activity
Parent terms: is a 2-oxoglutarate-dependent dioxygenase activity; is a histone H3K4 demethylase activity
